# von Willebrand's disease 1

Organism: Danio rerio
Source: Alliance of Genome Resources disease annotations
Evidence codes: IEA electronic annotation

A von Willebrand's disease characterized by quantitative partial deficiency of circulating VWF that has material basis in heterozygous mutation in the VWF gene on chromosome 12p13.

Associated genes (5):
- plat (plasminogen activator, tissue): implicated via orthology, IEA based on PLAT (Hsa)
- itga2.3 (integrin, alpha 2 (CD49B, alpha 2 subunit of VLA-2 receptor), tandem duplicate 3): implicated via orthology, IEA based on ITGA2 (Hsa)
- itga2b (integrin subunit alpha 2b): implicated via orthology, IEA based on ITGA2B (Hsa)
- vwf (von Willebrand factor): marker via orthology, IEA based on VWF (Hsa)
- itga2.2 (integrin subunit alpha 2, tandem duplicate 2): implicated via orthology, IEA based on ITGA2 (Hsa)

Identifier: DOID:0060573
Synonyms: von Willebrand disease I; von Willebrand disease type 1; von Willebrand disease type I; VWD1; VWD, TYPE 1
Parent terms: is a von Willebrand's disease
